abnormal chromosomal synapsis
Mus musculus, Mouse Genome Informatics, Mammalian Phenotype annotations of single-gene genotypes

any anomaly in the meiotic cell cycle process where side by side pairing and physical juxtaposition of homologous chromosomes is created during prophase I of meiosis; synapsis begins when the chromosome arms begin to pair from the clustered telomeres and ends when synaptonemal complex or linear element assembly is complete

Identifier: MP:0009451
Synonyms: abnormal chromosomal syndesis; abnormal chromosome pairing during meiosis; abnormal homologous chromosome pairing at meiosis; abnormal meiotic chromosome synapsis
Parent terms: is a abnormal meiosis

Genes whose perturbation gives this phenotype (32):
- 4930447C04Rik (RIKEN cDNA 4930447C04 gene): 4930447C04Rik<em1Amp>/4930447C04Rik<em1Amp> PMID:27796301
- Ankrd31 (ankyrin repeat domain 31): Ankrd31<em1Atot>/Ankrd31<em1Atot> PMID:31000436; Ankrd31<em1Sky>/Ankrd31<em1Sky> PMID:31003867
- Brme1 (break repair meiotic recombinase recruitment factor 1): Brme1<em1Hirok>/Brme1<em1Hirok> PMID:32345962; Brme1<em1Amp>/Brme1<em1Amp> PMID:32845237
- Hfm1 (helicase for meiosis 1): Hfm1<Gt(OST347241)Lex>/Hfm1<Gt(OST347241)Lex> PMID:23555294
- Hormad1 (HORMA domain containing 1): Hormad1<tm1Rajk>/Hormad1<tm1Rajk> PMID:21079677; Hormad1<tm1Kura>/Hormad1<tm1Kura> PMID:22530760
- Hsf1 (heat shock factor 1): Hsf1<tm1Ijb>/Hsf1<tm1Ijb> PMID:21690297
- Hsf2bp (heat shock transcription factor 2 binding protein): Hsf2bp<em1Roka>/Hsf2bp<em1Roka> PMID:31242413; Hsf2bp<em1Amp>/Hsf2bp<em1Amp> PMID:32845237
- Kash5 (KASH domain containing 5): Kash5<tm1b(KOMP)Wtsi>/Kash5<tm1b(KOMP)Wtsi> PMID:24062341
- Lmna (lamin A): Lmna<tm1Rben>/Lmna<tm1Rben> PMID:23382700
- Mei4 (meiotic double-stranded break formation protein 4): Mei4<tm1Bdm>/Mei4<tm1Bdm> PMID:20551173
- Meikin (meiotic kinetochore factor): Meikin<tm1Yow>/Meikin<tm1Yow> PMID:25533956
- Mir202 (microRNA 202): Mir202<em1Hncs>/Mir202<em1Hncs> PMID:35712867
- Morc2b (microrchidia 2B): Morc2b<tm1Jw>/Morc2b<tm1Jw> PMID:29329290
- Mrnip (MRN complex interacting protein): Mrnip<em1Nju>/Mrnip<em1Nju> PMID:33689881
- Prdm9 (PR domain containing 9): Prdm9<tm1Ymat>/Prdm9<tm1Ymat> PMID:16292313; Prdm9<em2Kpgn>/Prdm9<em2Kpgn> PMID:33097538; Prdm9<tm1Ymat>/Prdm9<tm1Ymat> PMID:32744506
- Rad21l (RAD21-like (S. pombe)): Rad21l<tm1Yow>/Rad21l<tm1Yow> PMID:24589552
- Rec114 (REC114 meiotic recombination protein): Rec114<tm1(KOMP)Wtsi>/Rec114<tm1(KOMP)Wtsi> PMID:30569039; Rec114<tm1.2(KOMP)Wtsi>/Rec114<tm1.2(KOMP)Wtsi> PMID:30569039
- Rec8 (REC8 meiotic recombination protein): Rec8<mei8>/Rec8<mei8> PMID:24589552
- Shoc1 (shortage in chiasmata 1): Shoc1<tm2Rjpz>/Shoc1<tm2Rjpz> PMID:29742103
- Spata22 (spermatogenesis associated 22): Spata22<tm1a(KOMP)Wtsi>/Spata22<tm1a(KOMP)Wtsi> PMID:28297563; Spata22<shani>/Spata22<shani> PMID:32388826
- Spdya (speedy/RINGO cell cycle regulator family, member A): Spdya<tm1.1Klad>/Spdya<tm1.1Klad> PMID:28031483
- Spo11 (SPO11 initiator of meiotic double stranded breaks): Spo11<tm1Mjn>/Spo11<tm1Mjn> PMID:24589552
- Spocd1 (SPOC domain containing 1): Spocd1<em1Doca>/Spocd1<em1Doca> PMID:32674113
- Stag3 (STAG3 cohesin complex component): Stag3<tm1e.1(KOMP)Wtsi>/Stag3<tm1e.1(KOMP)Wtsi> PMID:30853435
- Sun1 (Sad1 and UNC84 domain containing 1): Sun1<tm1Mhan>/Sun1<tm1Mhan> PMID:17543860; Sun1<tm1Mhan>/Sun1<tm1Mhan> PMID:24589552
- Swsap1 (SWIM type zinc finger 7 associated protein 1): Swsap1<em1Mjn>/Swsap1<em1Mjn> PMID:30305635
- Syce1 (synaptonemal complex central element protein 1): Syce1<em1Rrca>/Syce1<em1Rrca> PMID:32402064
- Syce3 (synaptonemal complex central element protein 3): Syce3<tm1Rben>/Syce3<tm1Rben> PMID:21637789
- Trip13 (thyroid hormone receptor interactor 13): Trip13<Gt(RRB047)Byg>/Trip13<Gt(RRB047)Byg> PMID:20711356; Trip13<Gt(CH0621)Wtsi>/Trip13<Gt(CH0621)Wtsi> PMID:20711356
- Zc3hc1 (zinc finger, C3HC type 1): Zc3hc1<tm1.2Jduy>/Zc3hc1<tm1.2Jduy> PMID:22696294
- Zcwpw1 (zinc finger, CW type with PWWP domain 1): Zcwpw1<em1Kliu>/Zcwpw1<em1Kliu> PMID:31453335; Zcwpw1<em1(IMPC)Tcp>/Zcwpw1<em1(IMPC)Tcp> PMID:32744506
- Zswim7 (zinc finger SWIM-type containing 7): Zswim7<em1Mjn>/Zswim7<em1Mjn> PMID:30305635
